GO term: rRNA 2'-O-methylation
Species: Schizosaccharomyces pombe
Database: Gene Ontology annotations
Description: The addition of a methyl group to the 2'-oxygen atom of a nucleotide residue in an rRNA molecule during ribosome biogenesis.
Identifier: GO:0000451
Parent terms: is a rRNA methylation
Child terms with annotated genes: snoRNA guided rRNA 2'-O-methylation (5)
Aspect: biological process
Evidence codes: IEA electronic annotation

Genes annotated directly (1):
- spb1 (rRNA methyltransferase Spb1): involved in, IEA

Further genes annotated to more specific terms (5):
- fib1 (fibrillarin)
- nop56 (U3 snoRNP protein Nop56)
- nop58 (U3 snoRNP protein Nop58)
- snu13 (U3 snoRNP-associated protein Snu13)
- SPOM_SPBC4.02C (rRNA methyltransferase)
